Organism: Saccharomyces cerevisiae
Source: YeastEnrichr library PPI Hubs BioGRID 2018
Set type: interaction partners of the named gene

Genes (53):
BFR1 BTT1 CAF40 CCR4 CDC36 CDC39 CKA1 DHH1 DOP1 DSN1 EGD2 FMP41 GIS2 GTB1 MEOX2 MOT2 MYO1 NAB2 NGR1 NOT3 NOT5 OM14 PEX29 PKNOX1 POP2
PUF2 RMP1 RPB3 RPL25 RPL3 RPL31A RPL35A RPL35B RPS8A RPS8B SAM50 SBP1 SCP160 SEN15 SIP5 SRM1 SRO9 SSB1 TMA108 TMA46 TRM112 UBC4 UBC5 ULP1 ULP2
YCF1 YJU2 ZUO1

Gene list: EGD1
